# MP_ABNORMAL_ENDOCARDIUM_MORPHOLOGY

Organism: Mus musculus
Source: MSigDB 2026.2.Mm, Mammalian Phenotype Ontology

any structural anomaly of the thin serous membrane, primarily composed of endothelial tissue, that lines the interior of the heart

Members (27):
- Abi1 (abl interactor 1)
- Acvrl1 (activin A receptor, type II-like 1)
- Adgrg6 (adhesion G protein-coupled receptor G6)
- Angpt1 (angiopoietin 1)
- Baiap2 (brain-specific angiogenesis inhibitor 1-associated protein 2)
- Bcas3 (BCAS3 microtubule associated cell migration factor)
- Efnb2 (ephrin B2)
- Eng (endoglin)
- Ephb4 (Eph receptor B4)
- Flrt2 (fibronectin leucine rich transmembrane protein 2)
- Fn1 (fibronectin 1)
- Hey2 (hairy/enhancer-of-split related with YRPW motif 2)
- Idua (iduronidase, alpha-L)
- Mapk7 (mitogen-activated protein kinase 7)
- Mef2c (myocyte enhancer factor 2C)
- Ovol2 (ovo like zinc finger 2)
- Pik3ca (phosphatidylinositol-4,5-bisphosphate 3-kinase catalytic subunit alpha)
- Ptk2 (PTK2 protein tyrosine kinase 2)
- Ptprj (protein tyrosine phosphatase receptor type J)
- Rasip1 (Ras interacting protein 1)
- Scn8a (sodium channel, voltage-gated, type VIII, alpha)
- Slc8a1 (solute carrier family 8 (sodium/calcium exchanger), member 1)
- Smad6 (SMAD family member 6)
- Thbd (thrombomodulin)
- Tie1 (tyrosine kinase with immunoglobulin-like and EGF-like domains 1)
- Tsc2 (TSC complex subunit 2)
- Wasf2 (WASP family, member 2)

Exact source: MP:0003974
